Gene set: Glycolate oxidase complex
Species: Homo sapiens
Database: Enrichr library Jensen COMPARTMENTS
Set type: proteins located in a subcellular compartment
Resource: http://compartments.jensenlab.org/

Genes (26):
- ASXL1 (ASXL transcriptional regulator 1)
- GSR (glutathione-disulfide reductase)
- CA5A (carbonic anhydrase 5A)
- SCN2A (sodium voltage-gated channel alpha subunit 2)
- CA6 (carbonic anhydrase 6)
- CA3 (carbonic anhydrase 3)
- PEX5 (peroxisomal biogenesis factor 5)
- CA1 (carbonic anhydrase 1)
- CDIPT (CDP-diacylglycerol--inositol 3-phosphatidyltransferase)
- CAVIN2 (caveolae associated protein 2)
- CAT (catalase)
- MT-CO3 (mitochondrially encoded cytochrome c oxidase III)
- SLC25A1 (solute carrier family 25 member 1)
- TPO (thyroid peroxidase)
- CA7 (carbonic anhydrase 7)
- HSPD1 (heat shock protein family D (Hsp60) member 1)
- EPX (eosinophil peroxidase)
- AGXT (alanine--glyoxylate aminotransferase)
- P4HB (prolyl 4-hydroxylase subunit beta)
- HAO2 (hydroxyacid oxidase 2)
- GPR152 (G protein-coupled receptor 152)
- CA4 (carbonic anhydrase 4)
- HAO1 (hydroxyacid oxidase 1)
- CA2 (carbonic anhydrase 2)
- ACOX1 (acyl-CoA oxidase 1)
- LPO (lactoperoxidase)
